Organism: Homo sapiens
Source: ChEA3, ARCHS4 co-expression library
Content: the 300 genes whose expression follows the factor's most closely across public RNA-seq samples

Co-expressed genes (300):
RPS15AP38 HES5 BOC SOX1 ICE2P1 CRB2 RPL13 SOX2 RPL17P25 DTX4 HES4 SEMA5B FGFBP3 SALL2 GLI3 TSPAN18 EFS CHD7 POU3F3 SOX21 IGDCC3 RCOR2 RPL17P37 CENPV ZNF618
RPL27AP8 CNTFR MEX3A WNT7B NES ZNF219 YME1L1 RPL36AP39 RACK1 FZD3 SMO DPYSL4 ARVCF STOX2 CCNB1IP1 TSPAN11 RPS3AP42 IGF2BP2 FOXG1 RPS15AP11 GLI2 RPS15A MACROH2A2 SDK2 DPYSL5
RPL17 TMSB15A RPS27P14 SMOC1 NR2F1 POU3F2 DYNC2I1 LRRN1 FEZF2 MAB21L3 MARCKSL1 IL17RD PLEKHG4B FZD2 MAGED4B RTF1 RGMA MAGED4 TTYH1 RPL38 SOX12 IRX1 EFNB1 RPL36AP43 BCL2L12
RPS24P6 PRDM16 DDAH2 RPS27P15 ZNF579 RPL17P26 RPS24 RPL12P50 ZSCAN18 RPS19 PHF21B CBX1 LHX2 NDN VANGL2 RPL17P1 EEF1A1P41 DALRD3 SMARCA4 RPL17P20 NPIPA3 AUTS2 RPL6 MAGEF1 RND2
CDH4 RPS15AP40 SALL1 IGF2BP1 MAP6 AFDN SIX5 NLGN2 GDF11 CDH2 RPL6P30 YWHAE LENG9 RPL38P3 SAT2 DLK1 ZIC1 CBX1P1 TUBB2B RPS24P13 TCF7L1 RPS3AP47 CCDC140 GJD2 CSRP2
RPS29 RHBDL3 RPS2P35 ZNF48 GPC4 RPS15AP17 FAM171A2 HNRNPA1P40 FAM181A CECR2 NAT14 PCDH19 RPL13P RPL37A RPL17P41 RPS27P25 COL4A6 NIPSNAP1 CTXN1 ANO8 CBX2 SSBP3 RPL26 MYH10 ABAT
CACNG7 RPL36A RPL34P34 RPL36AP21 RPL7P55 RPS15AP12 RPL31P61 DRAXIN DTX3 RPS8 LLGL1 PCGF2 POU2F1 PIMREG RPL36AP10 ZNF738 ZIC4 RPS8P10 RPL7AP73 H3-3A HMGCS1 HNRNPA1 IGFBP2 MDK RPS16P9
TUBA1A RPL17P44 RPL5 RPL6P25 DACH1 GPC2 CCDC74A WSCD1 RPL6P21 ELFN1 RPL36AP51 ACTG1 EFNA3 RPL7P19 RPSAP47 SFRP2 RPS10P16 GAREM2 CKB MIDN IRX5 PAX7 FAM181B GPR173 RPL34P26
PLA2G3 PEA15 RPS24P18 BTBD17 SKIDA1 ADAMTS7 RPL13P2 GTF2IP1 RPS18 ZNF423 PDCD7 RPL5P6 NFATC4 COL26A1 PATZ1 RPL37P6 METRN CCDC34 JAM3 H2AZ2 CCNJ SPSB4 RPSAP20 DYNLT2B RPL7P27
RPL13AP UBE2R2 HSPA4 SBK1 RPS25 HDAC2 RPL13A RPL36AP55 FGFR1 ILDR2 B4GALNT4 OBSL1 PAX3 TTC3 NXN LRRC4B CACHD1 RPS29P6 BRD4 RPS27P20 RPL13P6 ACVR2B EMX2 RPL35AP21 RPS4XP20
HIP1 NINL NKAIN4 RPSAP73 PTOV1 CHCHD6 RPS3AP44 EEF1GP4 TRIM24 FZD8 SP8 RPS10 ATP5MC2 ARL3 RSPO1 EXTL3 TMEM200C RPL34P1 RPS24P17 RPS15AP24 PHGDH TACR1 RPS7P6 PPDPF DDR1
SMARCC1 POU3F4 RPS9 CIB2 ST8SIA2 ZNF302 NEO1 RPL35P3 RPL13AP3 REEP2 GBX2 GATD1 RPL37P1 MTND3P25 RPL7AP33 CDON TENM4 RPS8P3 PTCH1 TOX3 NKAIN1 TLE1 FIGN NME4 LRIG1

Transcription factor: SOX3 (SRY-box transcription factor 3)
